# respiratory chain complex II (succinate dehydrogenase)

Organism: Drosophila melanogaster
Source: Gene Ontology annotations
Aspect: cellular component
Evidence codes: IBA biological aspect of ancestor; IDA direct assay; IEA electronic annotation; ISS sequence or structural similarity; NAS non-traceable author statement

A part of the respiratory chain, containing the four polypeptide subunits of succinate dehydrogenase, flavin-adenine dinucleotide and iron-sulfur. Catalyzes the oxidation of succinate by ubiquinone. Connects the TCA cycle with the respiratory chain.

Genes annotated directly (7):
- SdhD (Succinate dehydrogenase, subunit D): part of, NAS PMID:15693940; NAS PMID:18315839; NAS PMID:37823874; ISS; 1 more
- SdhCL (Succinate dehydrogenase, subunit C-like): part of, NAS PMID:37823874; IBA
- SdhB (Succinate dehydrogenase, subunit B (iron-sulfur)): part of, NAS PMID:15693940; NAS PMID:18315839; NAS PMID:37823874; ISS
- SdhAL (Succinate dehydrogenase, subunit A (flavoprotein)-like): part of, NAS PMID:37823874; IBA
- SdhC (Succinate dehydrogenase, subunit C): part of, NAS PMID:15693940; NAS PMID:18315839; NAS PMID:37823874; ISS; 1 more
- SdhBL (Succinate dehydrogenase, subunit B (iron-sulfur)-like): part of, NAS PMID:37823874; ISS
- SdhA (Succinate dehydrogenase, subunit A (flavoprotein)): part of, NAS PMID:15693940; NAS PMID:18315839; IDA PMID:34386730; NAS PMID:37823874; 2 more

Identifier: GO:0045273
Parent terms: is a membrane protein complex; is a respiratory chain complex; is a oxidoreductase complex
